Organism: Pseudomonas aeruginosa PAO1
Source: Gene Ontology annotations
Aspect: molecular function
Evidence codes: IBA biological aspect of ancestor; IEA electronic annotation

Genes annotated directly (1):
- PA2806 (7-cyano-7-deazaguanine reductase): enables, IEA; IBA

GO term: preQ1 synthase activity
Catalysis of the reaction: 7-aminomethyl-7-carbaguanine + 2 NADP+ = 7-cyano-7-deazaguanine + 2 NADPH + 3 H+.
Identifier: GO:0033739
Synonyms: 7-aminomethyl-7-carbaguanine:NADP+ oxidoreductase activity
Parent terms: is a oxidoreductase activity, acting on the CH-NH group of donors, NAD or NADP as acceptor; is a oxidoreductase activity, acting on other nitrogenous compounds as donors, with NAD or NADP as acceptor
